microRNA set: positive regulation of gliogenesis
Species: Homo sapiens
Database: miEAA, miRPathDB GO Biological process mature

microRNAs (12):
- hsa-miR-101-3p
- hsa-miR-126-3p
- hsa-miR-144-3p
- hsa-miR-146a-5p
- hsa-miR-200b-3p
- hsa-miR-200c-3p
- hsa-miR-203a-3p
- hsa-miR-205-5p
- hsa-miR-223-3p
- hsa-miR-34a-5p
- hsa-miR-9-3p
- hsa-miR-9-5p
